Vascular cell, Primary visual cortex
Mus musculus, CellMarker 2.0

Papers: Vision-dependent specification of cell types and function in the developing cortex. Cell 2022 (PMID 35063073)
Tissue: Primary visual cortex
Condition: normal

Marker genes (3):
- Bnc2 (basonuclin zinc finger protein 2): experiment (PMID 35063073)
- Slc47a1 (solute carrier family 47, member 1): experiment (PMID 35063073)
- Slc6a13 (solute carrier family 6 (neurotransmitter transporter, GABA), member 13): experiment (PMID 35063073)
